GO term: mitral valve morphogenesis
Species: Danio rerio
Database: Gene Ontology annotations
Description: The process in which the structure of the mitral valve is generated and organized.
Identifier: GO:0003183
Parent terms: is a atrioventricular valve morphogenesis; part of mitral valve development
Aspect: biological process
Evidence codes: IEA electronic annotation

Genes annotated directly (2):
- dchs1a (dachsous cadherin-related 1a): involved in, IEA
- dchs1b (dachsous cadherin-related 1b): involved in, IEA
